Set: regulation of protein export from nucleus (GO:0046825)
Species: Danio rerio
Database: FishEnrichr library GO Biological Process GeneRIF Predicted zscore
Set type: genes predicted for the term from their co-expression with genes already linked to it

Genes (61):
- ajuba (ajuba LIM protein)
- akt2 (AKT serine/threonine kinase 2)
- arf1 (ARF GTPase 1)
- boc (BOC cell adhesion associated, oncogene regulated)
- carm1 (coactivator associated arginine methyltransferase 1)
- cdk1 (cyclin dependent kinase 1)
- cdk2 (cyclin dependent kinase 2)
- cdkn1ca (cyclin dependent kinase inhibitor 1Ca)
- cemip2 (cell migration inducing hyaluronidase 2)
- col18a1a (collagen type XVIII alpha 1 chain a)
- ctnna1 (catenin alpha 1)
- dla (deltaA)
- dld (deltaD)
- dtnba (dystrobrevin, beta a)
- dvl2 (dishevelled segment polarity protein 2)
- elavl1a (ELAV like RNA binding protein 1a)
- epha4a (eph receptor A4a)
- esco2 (establishment of sister chromatid cohesion N-acetyltransferase 2)
- ewsr1a (EWS RNA binding protein 1a)
- fbl (fibrillarin rRNA 2'-O-methyltransferase)
- fgf3 (fibroblast growth factor 3)
- fgfr1a (fibroblast growth factor receptor 1a)
- fzd7a (frizzled class receptor 7a)
- gar1 (GAR1 ribonucleoprotein)
- gpc4 (glypican 4)
- hdac1 (histone deacetylase 1)
- hoxd4a (homeobox D4a)
- id1 (inhibitor of DNA binding 1, HLH protein)
- igf2bp1 (insulin like growth factor 2 mRNA binding protein 1)
- inppl1a (inositol polyphosphate phosphatase like 1a)
- jam3b (junctional adhesion molecule 3b)
- mdka (midkine a)
- metap2b (methionyl aminopeptidase 2b)
- ncaph (non-SMC condensin I complex, subunit H)
- neurog1 (neurogenin 1)
- nolc1 (nucleolar and coiled-body phosphoprotein 1)
- notch3 (notch receptor 3)
- pard6gb (par-6 family cell polarity regulator gamma b)
- pcna (proliferating cell nuclear antigen)
- plod1a (procollagen-lysine, 2-oxoglutarate 5-dioxygenase 1a)
- rab11a (RAB11a, member RAS oncogene family)
- rarab (retinoic acid receptor, alpha b)
- ror2 (receptor tyrosine kinase-like orphan receptor 2)
- ruvbl2 (RuvB-like AAA ATPase 2)
- ryk (receptor like tyrosine kinase)
- sae1 (SUMO1 activating enzyme subunit 1)
- selenoh (selenoprotein H)
- smarca4a (SWI/SNF related BAF chromatin remodeling complex subunit ATPase 4a)
- smo (smoothened, frizzled class receptor)
- sox11a (SRY-box transcription factor 11a)
- ssrp1a (structure specific recognition protein 1a)
- sulf1 (sulfatase 1)
- tfap2a (transcription factor AP-2 alpha)
- ube2ia (ubiquitin-conjugating enzyme E2Ia)
- ube2ib (ubiquitin-conjugating enzyme E2Ib)
- utp25 (UTP25 small subunit processor component)
- vangl2 (VANGL planar cell polarity protein 2)
- wls (Wnt ligand secretion mediator)
- yap1 (Yes1 associated transcriptional regulator)
- ybx1 (Y box binding protein 1)
- zeb1b (zinc finger E-box binding homeobox 1b)
